telomerase catalytic core complex
Sus scrofa, Gene Ontology annotations

The minimal catalytic core of telomerase is a ribonucleoprotein complex composed of a catalytic reverse transcriptase subunit and an RNA subunit that provides the template for telomeric DNA addition.

Identifier: GO:0000333
Parent terms: is a telomerase holoenzyme complex; is a transferase complex, transferring phosphorus-containing groups
Aspect: cellular component
Evidence codes: IBA biological aspect of ancestor; IEA electronic annotation

Genes annotated directly (1):
- TERT (telomerase reverse transcriptase): part of, IBA; IEA
